Set: VENTRICLE
Species: Homo sapiens
Database: Enrichr library ARCHS4 Tissues
Set type: genes most highly and specifically expressed in a cell line or tissue across uniformly processed public RNA-seq samples
Resource: http://amp.pharm.mssm.edu/archs4

Genes (2314):
CIMAP3, CLCNKA, WNT6, CX3CL1, PPM1J, DMD, CREB3L1, KLHL13, KCNJ2, CCDC102A, EPHA2, LOXL1, IGSF3, PCDHGB5, EFNB2, CDC42EP2, SCOCP1, ASIP, LHX6, XPR1, TMOD1, HSD17B3, PCDH1, SLCO2B1, KLHDC8B,
DMPK, GRB14, DLL4, XIRP1, C1S, MT1A, ACACB, CLIP4, SERPING1, MRC1, TCP10L, SASH1, SLIT3, FKBP9, BRIX1P1, C1QA, RBFOX1, MRPS36P4, DEFB124, PLSCR4, ADCY5, LAMA3, CHRM2, C3, PKD1P5,
NOP9, SGCA, CORIN, UTS2R, WT1, MTND5P27, COL16A1, AHNAK, HSD3BP5, FSTL3, CYP39A1, RXRG, DUSP8, SLC19A2, PLEKHM2, ADAMTS7, CTXND1, EYA4, HADHB, LGI4, WBP1LP2, EHBP1L1, SLC8A1, RARRES1, GLRB,
SULF1, PTGES2, NKX2-5, SLC12A4, ADGRF5, MIOXP1, FAM43A, YPEL2, MT-ND3, CYS1, LHCGR, ADAM15, RASL11A, HECW2, ADPRH, HSPG2, CRLF1, RANP4, RAB15, DOCK6, HHATL, RGN, MAP7D1, RRAGD, KRT8P23,
RPL23AP81, IGFBP3, NACC2, GXYLT1P4, ADAMTSL5, CCDC183, NRTN, TIMP3, GPSM1, IFI27, SMARCD3, TNNT2, CSRP3, CAVIN4, FAM8A6P, PRADC1, AXIN2, PRDM6, NPR2, SLC38A3, SPPL2B, NTN1, FHL5, CCDC150P1, IL20RA,
MT-ND1, HAPLN1, MIR1199, MAP3K6, NPPB, STOX2, PLEKHA6, SELE, KLHL30, ACKR3, RGCC, MTMR9LP, TNXB, PTGFRN, CSPG4P11, SCGB1D2, ZNF676, PAMR1, MIDN, DCLK2, CNTN3, MFGE8, EDNRB, FGF10, FLG,
PPP1R26, ITGB1BP2, TNNI3, SOBP, PDLIM1, FCGR2A, OGN, CAP2, GIMAP8, KRT16P6, CCDC197, HMCN2, ANO5, CRY2, ADCY9, REP15, KCNQ4, FGF14, MATN2, EPHA3, CPNE5, TNNT1, C4A, LUM, CYYR1,
DHRS7C, VEGFC, GABRB1, B3GALT2, IRX4, SUSD2, NXPH4, ADIPOQ, TPPP2, DCAF6, F13A1, ITGAV, C2CD4C, ELOA2, UBR3, OR2K2, HRNR, GALNT15, SRPK3, MXRA5, WNT11, CALD1, PPP1R1C, TMEM120A, ZNF423,
WNT9A, RPSAP70, ZSCAN1, SMOC2, VN1R93P, CYP4B1, IRF6, GABARAPL1, OR13E1P, RILP, OBSCN, CCDC141, ATXN1, ARHGAP29, SLC26A9, COLGALT2, OPA1, IRAG1, GUCY1A1, ACADVL, HSPA12B, NTF3, CAB39L, GIPC3, OPN4,
CRHR2, VCL, TMEM100, NNMT, CHCHD10, GABRR2, PRKAB2, MTND5P1, TSKS, GFRA3, FBXL7, SLC5A9, NOSTRIN, SLC38A8, ROPN1B, RAPGEF3, CPED1, PAQR9, UBTD1, PCDHGB1, TMEM132C, GIMAP6, CSDC2, ESAM, GGTA1P,
USP2, ABRA, PACSIN3, FILIP1, KRABD3, FLT4, CKMT2, IL33, THBS1, BAMBI, COL1A1, ASB1, SNX33, HNRNPDLP4, SLC29A1, CLIC5, KLF15, LRRC14B, MAST4, MUSK, CLEC14A, CBLN1, SNED1, COPZ2, CTSF,
FMOD, GBX1, KIF1C, PLXNA1, THPO, EFCC1, GJA5, POPDC3, TPCN1, SMIM2, CD34, CD300LG, SH3BGR, TATDN2P3, MSRB2, STBD1, MYO18A, ARHGAP10, DVL1, SYNPO2, EPB41L2, EFHC2, PCDHB6, H1-9P, APLN,
KIRREL1, PKDCC, HRCT1, EBF3, PPIC, KCND3, SIGLEC1, C7, RNF150, TRIP10, ME3, SCAND3, ANGPTL8, TLCD4, APBB1, STARD13, TBX3, THRSP, SLC16A8, MROH2B, HJV, TTC36, FYCO1, RAB6B, BSNDP2,
SORBS3, PLXND1, KCNJ4, ANKRD34C, PPFIBP1, CLEC4GP1, KCNA5, INHBB, NT5C1A, PEAR1, C4B, PKD1L1, KIAA1755, EMCN, GPR17, PERM1, FGF1, CDK2AP2P2, MT1E, SH3RF3, CRIP2, RNASE1, ALPK2, ITLN1, KLK14,
KITLG, EPAS1, PDGFRL, SLC9C1, CASZ1, ZNF219, PDCD6IPP1, JAG1, MARCHF3, MAPK9, ARL5AP3, WASF4P, ADRA1B, ZNF784, PLIN4, ITGBL1, EFEMP1, ANO1, PRELP, BTG2, EGLN1, MOCS1, LRP5, NFATC4, CD81,
ALAS1, HMGCS2, SYDE1, DST, MYOCD, SLC25A27, ZER1, BMP6, GADD45B, CYP4F12, ACSS3, ANK3, FAM180A, SCN2B, FOXI2, LDHAL6FP, MYOZ2, ROBO4, TRABD2B, GPER1, MAPK11, LRRC77P, VCAN, TCIM, PABPC4L,
MEIS2, PCDHB3, TOMM40L, CAPN9, CD36, PCDHGA11, MMP15, ACOX2, COX5A, LTF, PDE10A, DYSF, MAPKAPK3, CYP2G1P, PLIN1, EFNB1, SLC6A10P, MYOT, CTNNAL1, ADH1C, DGKG, DNAJB2, SMAD6, TRAK2, VN1R85P,
TUB, OR7E47P, VN1R20P, MYOM3, COL6A3, NYNRIN, LAMA5, CLUH, CTAGE3P, CPLX3, MCAM, TJP1, ZBTB38, TCAF1P1, HSPB3, TLN2, ELOVL2, IL33R, PCDHGB9P, DNAJB5P1, TEF, CSPG4P5, CD5L, METRN, RAMP2,
SHC2, SLC22A5, DPP3P2, MYBPC3, A2M, BMX, LRRC73, PRDM11, GNA14, SLC27A6, LRRC10, PNPLA2, FBXO40, MUSTN1, HSDL2, CCDC116, USH2A, EDA, HEY1, NALF2, TOM1L2, COL23A1, ATP6V1B1, TUBA3E, FN1,
LIMCH1, HTRA1, FSTL1, CD93, EBF1, RAPGEF4, OR5K2, PKMP3, AGTR1, MRGPRF, SH3RF2, TRIM54, SPTBN4, TSPEAR, CTIF, NES, NEK7, SCN5A, SEMA3C, CYP26B1, UNC5C, PPP2R3A, JUP, SEMA5B, PTPRG,
LYVE1, MTCO1P28, CLCN4, LRRC32, RAPSN, TAS1R3, MMP2, UNC5B, DOCK4, DAAM2, SLC49A3, SNX7, ACSL1, MFN2, MLF1, CTNNA3, ACOT6, TRIL, HNRNPCP7, PARVA, MESP1, ADGRD1, STUM, USP31, LRP4,
PLK2, SMIM10L2B, BAK1P2, SCN4A, IGIP, ATP5MC3, CMA1, FOXC2, BCAR1, COL4A2, RTN4RL1, C4B_2, THBS2, PPP2R3B, SCARA5, PRR16, ITGA6, TNXA, DNASE1L1, COBL, SPRY1, INHA, HCN4, SMYD2, TANC1,
RRAS, CUEDC1, CFAP61, ZEB1, CSGALNACT1, GCNT2P1, PROB1, FBLN5, CEL, TEAD2, SCN10A, BAG3, PTPN5, GXYLT1P6, CHPF, PITPNM2, AKAP3, PIP5K1B, CLTB, PLEC, KCNMB2, SLC4A3, MPP2, CALCRL, NID2,
CTF1, GRK5, DAB2IP, PMP22, CPLX1, PTPDC1, ZNRF2P2, URAHP, ZNF768, FGFRL1, ABCA9, ITGA7, RNF123, TMEM245, LETM1P2, FGD5, ADCY4, RASL11B, RAB11FIP5, FOXO4, GPR4, CPNE4, ZNF358, MRC2, RTL9,
COLQ, TSSK1A, MUC22, NCKAP1, EGFL7, AKAP6, SLC2A12, NCOR2, CHST7, HTR4, NMRK2, HAND1, GPR20, CDH23, THEM7P, SHISA8, CEP170B, DTX3, CACNA1H, USP28, TAOK2, RIPOR1, SPINK5, SORBS1, EXOC6B,
SLC22A3, PPP1R1A, PDK2, MYPN, TEAD3, RAB3IL1, SPATA31F1, ZNF444P1, SYNPO, FBN1, CDKN2C, FABP3, ITGB5, FRMD7, RHOBTB1, MYH11, AGT, GNB3, LRRC71, TRIM47, FZD8, SLC16A12, PRSS46P, PCDHGB4, LNP1,
MT-ATP8, SMTN, COLEC10, LCN10, SLC7A2, EEF1DP3, CNNM4, F8, PLA2G2A, SOD3, A4GALT, PLEKHG5, SSXP10, NRAP, PIP5K1C, OPLAH, PDLIM3, ECSIT, TECTA, VTN, GJD3, FAM228A, CDC42BPB, MAPKAPK2, ACADS,
RPL3L, GAS6, ANGPTL7, TLR4, CPVL, VPS13D, SPHKAP, PLVAP, PHLDB2, PKD1P1, P2RY2, DUSP3, FBLN2, CS, OR51E1, ZNF853, MTSS2, NIPSNAP3B, RBM22P5, ID1, JUN, PTPRU, OMD, CT62, ITGA8,
IDI2, GATA5, PLXNB1, PPP1R12C, BCO2, TMEM178B, MAOA, BCL6B, SLC10A6, LRRC20, SPR, HPR, MYH13, GOT2, RHOQP2, LOXHD1, PLAC9, CAV3, MICAL3, CLIC4, ACTA1, SIRT4, ALS2CL, COL6A2, PROK1,
GABRE, DDX39B, ACTN2, NPR3, PCDHB5, PI16, GREB1L, COL15A1, PALM2AKAP2, PCOLCE2, PCDHB4, NOL3, NUDT7, GCOM1, MGARP, NDRG2, SPTB, PACRG, TECRL, ABCA6, SPMIP6, GPIHBP1, CARNS1, NTRK1, CCDC85A,
FEM1C, SEMA6C, SNPH, DUSP8P1, SOX18, PKIA, HCRTR1, CCND1, ASPN, ADGRF4, FBXL17, RPSAP22, SLC38A11, PLAG1, ACTA2, ZDHHC11, LRRC2, FAM110B, HSPA12A, DCHS1, SLCO1C1, SORBS2, CHRDL2, ACR, CD248,
PDE1C, NDNF, TENM2, MYOM2, NACAD, CDR1, ALPL, CYP4F25P, GLP1R, IDH2, CAMK2A, PLPP7, SETP5, DPY19L2P4, NOD1, HSD11B1, ESRRA, PPARGC1B, TESC, OBSL1, GRM1, EMP1, DOCK9, GRAMD4, GPR22,
MRPL35P2, TBX20, ZHX3, SFRP1, YBX2, MCF2L, DAPK3, PRKAA2, DOK7, APOA1, SLCO5A1, NCAM1, PDE4DIP, CEP85, ABI3BP, ZNF727, TYRP1, CABP1, CPEB3, TSPYL6, CYTH3, TMTC1, DPAGT1, CDR2L, LYNX1,
SYNDIG1, GTF3C1, MYADML2, SRPX2, ENO3, BTNL9, LOC102723475, VN1R107P, COL4A4, PCDHGB7, PCDHB17P, CMKLR1, GPD1, CARD10, RBP7, MROH7-TTC4, NEURL1B, ALDH4A1, POM121L9P, SYNM, NEXN, VIPR2, CACNA2D1, MGAT4B, CYP2T1P,
CLCNKB, CAV1, PLTP, IGFBP6, HEPH, SSPN, MPRIP, TNFRSF13B, SLMAP, LAMB1, NNT, KBTBD12, SDHA, TIE1, ME1, ADAM23, NPR1, METTL24, ST6GALNAC1, S100A1, TKTL1, PDGFRA, LRP1, PRSS42P, SIX2,
INSR, S1PR1, GAS7, RAB12, CYP4Z2P, ARHGAP42, ZNF75A, BNIP3P30, C1QTNF1, SLC6A8, PNCK, TSPAN9, THBD, GLDN, ADAMTS1, SKI, ZCCHC24, DLAT, CCL14, YY1P1, NUDT4, NXPH3, DCUN1D2, CIMAP1B, RAPGEF5,
HRC, CEBPD, CASP12, ZNF300P1, RGS11, CFAP77, PER1, FGF7, IGF2, ETFDH, TEK, ZKSCAN8P1, PRRT4, FNDC1, FHL2, ERBB2, NEBL, ATP11A, AK4, INMT-MINDY4, SDR9C7, APOBEC2, VDAC1, POLR2KP1, NDRG4,
APCDD1, C1R, AVPR2, HEG1, THSD4, RHOQ, USP53, BUD13P1, EXOC3L1, PDZRN3, PM20D1, PPP1R14A, HIPK3, NGFR, ANGPTL2, IRX5, VCAM1, DLK1, VSTM2L, TUBB6, MTND2P28, TDRD1, ELN, ASB11, ANKRD26P4,
KCNN2, JAK2, FAM162B, SOX7, ANOS1, FOXC1, NRARP, LTBP4, PIGZ, AQP1, FTCD, DIPK1C, TMEM74, OXCT2, PTPN3, FCN3, ZNF704, CCDC8, STXBP6, HYAL2, REM1, DPT, KLHL31, TPSAB1, PTPN21,
SERP2, FABP4, SEPTIN4, HDAC11, HADH, BSG, PERP, MEF2D, COL5A3, PKDREJ, TCEA3, ACKR4, SIPA1L2, SVIL, RNF207, ACTC1, CSPG4P10, RNF112, ADAMTS15, PIK3R3, PCDHB8, IRX3, RUSC2, TACC2, PDIA3P1,
FOLR2, ZNF750, TNNI1, VWA8, CALCOCO1, SLC28A1, HSPB6, MT-ND5, DNAAF3, LBH, ARHGAP35, SLC6A13, PCDHB18P, ALPK3, CASQ1, PDGFB, TENT5A, LARP6, LHFPL6, NID1, ATP2B4, COL4A5, PGM5, MDFIC, RAB3A,
VASN, MMP23B, IGSF9B, PLPP3, PITX3, TTYH2, KCNK1, MTND3P22, OR2S2, RARB, SNTA1, ZFPM2, NDRG1, TDRD10, SPTBN5, GRM8, LRRC66, GATA6, THBS4, ACOT1, APOLD1, EPN3, FAM81A, ASS1, ASB10,
MGAT5, CRYAB, RASD1, RASIP1, MFAP1P1, OR7E125P, KCNJ8, NPPA, ITPRIP, FEM1B, EGF, MERTK, AOX1, ASB12, ETNPPL, CSPG4P13, TXNRD3, CBLB, RGS9BP, SLN, FITM2, TSLP, TMT1B, PRDM16, DNAJA4,
DEXI, MYOC, TPPP, SPON1, KLHL40, ACSM5, FLNC, MXRA7, CRACR2B, AQP7P4, MAGOH2P, TGFBI, SGMS2, FPGT-TNNI3K, G0S2, ARHGEF12, ADH1B, NCEH1, HMGN2P19, CA3, CNTNAP3P1, SNCG, LONRF2, MMRN2, MYL2,
ZNF885P, CSNK1A1P1, DIP2C, FRZB, IRX6, DENND2B, MYCT1, LPAR1, CMTM5, ARMS2, ADIRF, TMEM252, NRBP2, MAPK4, RANBP3L, TMEM198, EFEMP2, ROGDI, GNG12, KIF26A, ENAM, QRFPR, RHOB, DNAJB4, SPATC1,
RRM2P3, CNN2P3, JPH1, MTARC2, SLC1A7, MAPK8IP3, KLF2, RGS3, PHLDB1, RPL39P40, TCP11L2, CCDC63, HCN2, BMS1P3, COQ10A, NDUFAF4P3, ABCB4, KALRN, NBL1, PPP1R14C, TMED10P2, FRY, HEYL, POPDC2, PPP1R16B,
AQP7P2, ECM1, BHLHE41, ZNF41, SCML2P2, IP6K3, HMCN1, PCSK6, MYL4, C1QTNF9B, SNHG33, MTND2P29, DSP, KLF9, TTN, PRR12, CRAT, MEDAG, SNX18P12, TUBA3D, PPARGC1A, FAM151A, GFPT2, CCM2L, DDO,
PDE3A, ACSS2, CCDC190, RPL18AP2, OLFML2A, H2BC21, PTPRK, FOSL2, CDC42EP4, SSC5D, DIRAS1, PPP1R13B, DES, RGS7BP, FAM53B, CNOT12, PALD1, VGLL2, GMNC, C1QTNF7, DUSP29, PGBD4P3, NFIC, RAB9B, KCNS3,
ANTXR1, PLCXD3, SIAE, F5, TGM2, PIK3R1, ADGRL4, HIC1, DIO2, MYO1C, GSN, PDK4, ESRRB, SLC25A36P1, TMEM240, LNX1, CBX7, EMILIN3, CCN1, GATA4, PPP1R3C, TGFBR3L, NUP210P3, FRMPD4, ZBTB16,
LMAN1L, HCG9P5, PXDC1, ECI1, ART1, SMPX, FSCN1P1, LSMEM2, PCDHGA3, PACSIN1, OGDHL, ERG, PCDHGB2, THSD1, MYL3, TUBA8, PTP4A3, PTN, CASQ2, TRARG1, CAVIN1, PCDHGC4, TCF15, CA4, HBA1,
PLA1A, GRIP2, TEKT4, MYO18B, ZNF366, NECAB3, SLCO4A1, MLF2, NDST1, CEBPB, JCAD, KLHL41, ADHFE1, FBLN1, USP13, PDE1A, AFAP1L1, IQSEC3P1, HES7, TUSC1, TP53INP2, PRKACA, CTSZ, RASL12, EVI5L,
TMEM71, SRL, CAMK2D, PTGDS, BMP5, STEAP4, CPXM2, NR1D1, KIF7, UNC13B, HSPB2, BEND3P3, GSG1L, COL7A1, AKAP1, COL4A3, CES1, LDB2, ZBTB45P2, CMYA5, RHOD, DKK2, SETD7, CGNL1, PCDHB15,
GBF1, RAB28P5, ST6GALNAC4P1, PLCB4, DPY19L2P5, JPH2, FZD4, AMOTL1, SPSB4, UCN, SLC25A12, UQCRC2, MEF2A, PRCD, AK3P3, FSD2, LGALS3BP, SHANK1, RAPGEF1, HAND2, CCDC54, EEF1A2, GSTT2B, YBX3, GAS1,
GUCA1B, SYPL2, LEFTY2, IQSEC1, AIF1L, RAPH1, ATPAF1, LPL, SVIL2P, MTUS1, LCN6, BGN, GFOD1, ADAMTSL4, LTBP1, ERICH5, GPAT3, NDUFS1, SPRY2, ADAM20P1, PDLIM5, DACT2, ENDOG, NR4A1, ASAH1,
ASAP3, AK1, CCDC80, CFL2, AZGP1, GALNT16, ASB5, GARNL3, ABCC9, UBE2Q2P16, MUC3A, BNC1, MT1L, MARCHF11, VEGFB, SRPX, MLIP, TMEM47, DSC1, LARGE1, PCOLCE, PPP1R12B, SFRP5, ADORA1, RPL7AP28,
ALDH1A2, FAM50B, FXR2, STRN, MYOM1, MITF, NHERF2, ABCA8, GJA4, MYL7, PINK1, LRRC39, PRICKLE2, SVEP1, ANGPTL5, LRIG1, ZNF603P, CFAP58, TIMP4, HCG4, CFD, HYAL1, KY, PTGIS, ERBB4,
GJA1, SOS2, DUSP15, LARP4P, FRMD3, PKN3, CAV2, COL4A1, CCN2, NFIX, ADAMTS9, INPP5J, PGAM1P3, PENK, SPARC, SPARCL1, F10, DUX4L27, ID3, SIK2, ARHGEF17, RPS6KA2, MICAL2, HMGB3P10, MEGF8,
ATP2A2, CD274, MYH7, DNM1P51, LMO7, TBC1D8, PHKA1, CCDC68, ST3GAL1, MT-ND6, SLC22A7, FAM222A, PARD3, NUDT4P2, NLGN1, PROS1, ETV1, ROR1, PRIMA1, NEURL2, TCF21, TCF24, ZFHX3, LAMA4, SCX,
ZNF541, CRYBG3, SLC16A7, RGS5, SGCG, NPY6RP, MYH14, FBXW11P1, GADD45G, PTPRB, ASIC3, DPY19L2, THRA, CACNA1C, UQCRC1, OXCT1, DOK5, MYH6, DUSP26, PLAAT1, MTUS2, PHYH, HAPLN2, HIGD1B, OSR1,
TRIM55, KLF17P1, PLEKHA7, RBPMS, LINGO4, ADRA1A, AMD1P3, EBF2, CORO6, SCARF2, AVPR1A, SEMA3B, UTRN, KLF4, TRIM63, KLF13, ST8SIA2, MT1HL1, DHH, PNMT, IGFBP4, OLFML1, PRKAR1A, KCNA4, CASKIN2,
TBC1D4, CNN1, ADAMTSL1, ASNSP3, DSG1, PCBP4, TNNC1, ENTPD2, CHRD, RASSF9, OR4N2, IL11RA, CHADL, SH3PXD2A, MAP3K3, CLIC3, RASSF4, CKM, DPYSL4, SYF2P2, ITGA5, GALNT17, PROX1, ENPEP, HABP2,
KCTD9, CYB5R1, FZD1, NGF, ZNF865, SEMA5A, KIF21A, ZHX2, COL4A6, ERICH2, COX4I2, SHROOM4, TRPC1, NRK, TCF3P1, HSPB1, MYZAP, ABCD2, EHD3, ADSS1, RGS6, PCDHGA7, NR3C2, ACER2, KCNIP2,
MAMDC2, KCNIP3, MAN1A2P1, CAVIN3, RPL7P3, PCDHB7, NDUFB5P1, PCDH7, CXCL12, ST3GAL3, AKAP13, ZNF728, NPAS2, KCTD9P4, CAMK2B, SNRPGP15, ADPRHL1, TBX2, ARVCF, GOLGA2P3Y, TMEM143, IGFBP5, C1QC, IGFBP7, VWFP1,
SLC25A20, NR4A3, DUSP13B, EXTL1, RGL3, PTPRM, SCN4B, DECR1, FAM81B, SCN7A, SLC16A1, ULK1, PALLD, ANKRD9, DYRK3, SSTR5, GSC, ARHGAP23, CYP2J2, KIAA1217, CFH, VIT, PRSS45P, ARAP3, MUC6,
CDH2, GGTA2P, CDKN1A, CNTNAP3P2, GAS2, OR2S1P, RGL1, EPHB4, CRIP3, PRKAG2, EHD2, MYH7B, LIFR, DDTP1, KCNH2, WFIKKN2, ARHGEF10L, DTNA, SMCO1, CHST1, PGR, CACNA2D3, SPNS2, STAB1, EPM2A,
NUDT4B, ATP1A2, PWWP3B, COL18A1, CCN4, GYS2, PDE7B, SYNE1, GBE1, GMPR, SERPINA5, POSTN, TRDN, CTC1, FBXO32, SHB, ANKRD1, BCAM, ENG, ATOH8, LMOD3, MLYCD, TINAGL1, LRP3, SERPINF1,
FXYD1, OSMR, SMTNL2, C1GALT1C1L, SPATA20, CITED4, C2CD4B, STC1, GOT1, ADRB2, UBAP2, ZBTB47, GASK1B, ANGPTL1, FZD7, CIDEA, ABLIM3, PAPPA, HR, RBM22P3, FAM13C, TNMD, ARHGEF37, HIPK4, HBB,
RHBDF1, CDC42EP5, HINT3, IRF5P1, GAS2L1, MTAPP1, SEMA3G, LMTK2, NFE2L1, CHST3, PALMD, LIMS4, LIPE, GIMAP5, LAMA2, SLC35G3, ATN1, CLUHP6, LCN1P1, HMGN2P15, CD99L2, BCL2L2, GEM, WNK1, COL6A6,
IGSF5, CCSER2, CIDEC, HTRA3, ACO2, LDLRAD2, SELP, MAPRE3, HK1, MB, NOS3, AGTR2, PCDHGC5, B3GLCT, QKI, PAIP2B, TTC28, YAP1, CTF2P, SDC2, ALDOC, SMIM9, PCDHGC3, NAV2, NKD2,
SEL1L2, IL25, TBX18, PANK4, LCNL1, RORC, PLAAT5, PCDHGA9, EFNA1, FAM107A, FHOD3, XK, DYNLL2, TRL-AAG2-3, COL14A1, SLC5A4, PKD1, TMPRSS9, MOGAT1, TXNDC16, ASB2, TNS2, IFNA20P, GAL3ST3, HSPB8,
FLT1, GAREM1, RRAD, COL5A2, ABHD2, ART5, XIRP2, MYO7B, ERICH4, ZNF534, MAP1A, MXRA8, SYN1, FAM9A, SPATA25, PPTC7, GLT8D2, FGF9, MARK1, TENT5B, NOTCH3, KLHL38, CYC1, B4GALNT1, PPFIA4,
NCKAP5, LRTM3, PODN, ADGRL2, PLCL1, CLEC3B, GPD1L, ADAMTSL2, CCL21, RTL8B, MSRB3, ECHDC3, ANK2, KCNQ1, CPT1B, GPC1, TMEM204, CLGN, NRG2, FRG2KP, MYOF, ACKR1, IL1R1, MCC, PXDN,
NIBAN1, TPST2P1, ZNF189, RD3L, SAMD4A, B4GALNT3, FGFR1, VSIG4, CRYM, FAM90A11, ADAM11, SLC2A4, ZDHHC11B, ENTREP1, PTPN20, EDNRA, SYT7, VSTM4, CILP, MEIS3P1, SH3D19, MKNK2, C1QTNF5, RHAG, LMOD2,
KLHL34, FBXW5, VSIG2, CYP1B1, NOTCH1, SNAI2, EVA1C, PPM1K, SPRY4, IGSF10, APOB, PTGDR, CD163, AZGP1P1, NTMT2, TNFRSF12A, WDR88, PRKG1, MAFIP, TPM1, LGR4, ABCA10, ABTB2, TAGLN, TLX1,
PYGM, RSL24D1P6, THAP10, RBM24, TMEM86A, SLC29A2, RAI2, GAB1, PFKM, KRTAP5-1, HNRNPH1P1, FNDC5, OGDH, APP, MAFK, HBEGF, SLC26A10P, GPRC5B, SPESP1, FILIP1L, COX6A2, PATJ, DPY19L2P1, NRP1, INPP4B,
VEGFD, RERGL, SLC1A3, PCDH20, EGLN3, KLHL3, CA8, WFS1, GLIS2, RBPMS2, FAIM2, NPHP3-ACAD11, AMIGO1, AHNAK2, CDK18, FAM43B, APOD, CETN4P, MASP1, HIBADH, METRNL, RNF208, PRSS44P, ABL1, ZFP57,
MACROD1, PDGFRB, ASB14, BDNF, DLL1, ASPG, ECM2, PTH1R, ABCA2, PLN, SLC39A14, VWA1, UBE2QL1, MROH5, MEOX1, NUDT16, RBM20, TGFB3, RAMP1, MTCO2P16, HES4, COL3A1, COL5A1, SLC66A1LP, HYDIN2,
GGTLC4P, HIPK2, PKP2, COL6A1, CLSTN2, COL1A2, PDZD2, CLDN5, PLEKHF1, RYR2, OR5BK1P, SLCO2A1, PDP1, LATS2, LIN9, EMILIN1, JAKMIP3, DMTN, KBTBD13, CBX3P4, WWP1, JAG2, ZNRF2P1, SESN1, NR0B2,
RBFOX2, LDHD, ACE2, FTH1P19, RNGTTP1, ZBTB46, ADAMTS7P1, ANKRD2, SHANK3, PODXL, KL, WWC2, TXLNB, DBNDD2, LRRC53, CLEC4F, BMP4, SOX10, GPAA1P1, DIRAS3, ASB18, GPAT2, SPAAR, ADGRA2, NUDT19P5,
NKAPL, KAZALD1, ISLR, CYP4Z1, CAVIN2, AQP7P1, CYP4X1, PLXNA2, MYOZ1, POLDIP2, ARHGAP24, DKK3, NUDT8, EGFLAM, RPL9P16, EPHX1, HSFX1, FAT4, MYL12A, BAHCC1, MAST2, SFRP4, TLE2, B3GALNT1, DNAJC5G,
INSRR, SLC6A1, OR8T1P, AQP7, TNS1, PXDNL, RCAN2, ADAM18, PCDH12, SERPINA3, MSH4, LAMB2, CDH13, ZDHHC1, REC114, DYNC1I1, ACVRL1, VAT1L, GJA3, S1PR3, RAD51AP2, VWF, COXFA4L2, CATSPERT, SPX,
PRG4, SMYD1, TBX5, PLEKHA4, TSPAN18, ARHGEF25, RHOBTB2, CRIM1, ESRRG, CPEB4, ECSCR, FMO2, PCDHGA12, TEAD1, KCNJ12, CTNNA1, SPINK13, APOL5, HSD17B1P1, CDH19, MTCO1P12, PCDHB14, POPDC1, NOTCH4, TAMALIN,
RPL12P28, MT-ND4L, MGP, LAMC1, RNPEPL1, HEY2, PPP1R3D, ANKRD20A17P, FOXS1, FHL1, FOXO6, PCDHGB3, LTC4S, DCN, CYP4F24P, TM4SF1, WWC3, LDB3, SLC25A23, PRRX1, TPM2, PLXNA4, HSPB7, SEMA3F, SHISA3,
MFAP4, NTRK2, FREM1, KDR, AEBP1, EGFR, INPP5A, CCL11, CSPG4, TNFSF12, RASD2, SGCD, FERMT2, SBK3, SLC25A4, FITM1, GABRA4, MT1JP, SLC20A2, RETREG1, TNFRSF10D, C6, MTCYBP21, SPEG, ABLIM2,
HLF, SOX17, ANO2, TMEM88, MAP4, ITGA9, MIB2, PNPLA7, FIBIN, COX7A1, SBK2, ART3, PLA2G5, ASB15, FRMD5, TRAK1, RPL35P6, UNC45B, HMGB3P7, TGFBR2, MT-TP, NR2F2, CDH5, MPC1, PCDHGA2,
WLS, DAG1, ZMYND12, FAT1, WNK2, POF1B, SLC41A1, CLIC6, CLTCL1, ADCY6, SLC5A1, LMOD1, ZBTB4, PLPP1, MDH1, ABCC5, EPHA7, SORT1, MESTP1, ADRA2C, ARHGAP6, GARIN1A, ARHGAP31, SMCO3, PPP1R3F,
WBP1, MYL9, MPP3, FAM131C, SEC16B, CORO2B, SYNPO2L, TMEM164, DRC4, ANKH, CCL2, TNFRSF19, CCDC3, PPP1R3G, SPTBN1, PGAM2, TGFB2, SPOCK1, GYS1, MAMSTR, PCDHGA5, CXXC1P1, DPF3, MAP1LC3A, CCDC89,
TEAD4, COL12A1, CAST, ADGRB2, PPP1R3A, OXCT2P1, MYLK3, TM4SF18, GUCY1A2, MTATP6P16, IMPDH1P6, INPPL1, LIMS2, PCDHB12, PARM1, SIX5, FAM47E-STBD1, SELENOP, MYO16, PGPEP1L, GALNT18, VWC2, HNRNPA3P9, EPB41L4B, EFHD1,
PGM1, SLC45A4, PLAAT3, FATE1, ARHGEF15, GCSHP3, DNAJB5, COX7C, APLNR, GPR146, PCDHGA4, RNF180, FHIP1A, MRAS, RERE, VIP, LTBP2, OPN5, PRSS50, ATP1A3, AMOTL2, OTUD1, SHISA4, TCAP, FIGN,
CDC37L1, ADAMTS5, SRF, ADAM33, NIPSNAP2, YIPF7, KANK2, KANK3, OSR2, FGF18, NHLRC2, TNNI3K, MN1, TMEM139, ITGB6, TXNIP, PPP1R13L, CAND2, PGAP4, DNM1P34, ELFN1, ADRB1, MEOX2, SMIM10, ABCG4,
AOC3, RTL3, KANK1, LRRC52, SEPTIN5, EPDR1, OLFML3, TMEM182, FBXL22, SLC12A7, ST3GAL4, NEURL4, MS4A4A, VN1R108P, NLRX1, SLC45A1, GUCA1C, PDGFD, VLDLR, ANK1, LGI2, PDE2A, VEGFA, NUAK1, PYGB,
PEBP4, MTR, ADRA2B, PKHD1L1, FOXL1, TNNT3, HOMER1, FAM167B, ANKS1A, ABLIM1, CHKB-CPT1B, PLXNB3, RABGGTB, GPX3, RAMP3, PSD3, NFIB, GDF7, MFAP5, TSPAN12, FDX1P2, C1QB, HSF4, KIF13A, PSORS1C1,
REEP1, COL21A1, FLNA, CYGB, TRIO, CPTP, PVR, RHOJ, KIF28P, COQ9, IPO13, MAOB, FGF12, KCTD12
